# adult lamina epithelial glial cell

Organism: Drosophila melanogaster
Source: Alliance of Genome Resources curated wild-type expression

Astrocyte-like (reticular) glial cell of the adult lamina (Edwards et al., 2012; Kremer et al., 2017). Each cell contributes to the wrapping of multiple columns and each column is wrapped by multiple glia (Edwards et al., 2012; Kremer et al., 2017). Epithelial glial cells elaborate numerous fine processes into the lamina plexus, especially from the surface juxtaposing the R1-R6 growth cones or axon termini (Poeck et al., 2001). In the lamina, they receive a small amount of synaptic input from each of photoreceptors R1-R6 and strong input from lamina intrinsic (amacrine) cells (Rivera-Alba et al., 2011). There are around 470 of these cells per lamina (Kremer et al., 2017).

Genes expressed here (2):
- w (white): (adult stage, immunohistochemistry) PMID:18931318
- Fic (Fic domain-containing protein): (adult stage, in situ reporter) PMID:22544313

Identifier: FBbt:00100513
Synonyms: adult lamina astrocyte-like glial cell; adult lamina reticular glial cell; L-ALG
Parent terms: is a epithelial glial cell; is a adult optic lobe astrocyte-like glial cell; is a adult lamina neuropil associated glial cell
